CASP2 (Homo sapiens): relations recorded in MSigDB transcription factor motif sets

CASP2 has its expression controlled by E2F1; LEF1; NRF1; TFDP1.